Organism: Homo sapiens
Source: Enrichr library Tabula Sapiens
Set type: marker genes of a cell type
Resource: https://tabula-sapiens-portal.ds.czbiohub.org/

Genes (100):
- RPS21 (ribosomal protein S21)
- UBA52 (ubiquitin A-52 residue ribosomal protein fusion product 1)
- RPS6 (ribosomal protein S6)
- RPS3 (ribosomal protein S3)
- TPT1 (tumor protein, translationally-controlled 1)
- GNLY (granulysin)
- B2M (beta-2-microglobulin)
- RPL12 (ribosomal protein L12)
- RPL41 (ribosomal protein L41)
- RPL26 (ribosomal protein L26)
- RPL10A (ribosomal protein L10a)
- RPS24 (ribosomal protein S24)
- RPS3A (ribosomal protein S3A)
- RPL35A (ribosomal protein L35a)
- MT-ND5 (mitochondrially encoded NADH dehydrogenase 5)
- RPS5 (ribosomal protein S5)
- RPL7A (ribosomal protein L7a)
- RPL27A (ribosomal protein L27a)
- RPS28 (ribosomal protein S28)
- EIF1 (eukaryotic translation initiation factor 1)
- RPS23 (ribosomal protein S23)
- RPS2 (ribosomal protein S2)
- ZFP36L2 (ZFP36 like 2 zinc finger CCCH-type)
- RPL35 (ribosomal protein L35)
- RPL36 (ribosomal protein L36)
- RPS18 (ribosomal protein S18)
- PTMA (prothymosin alpha)
- RPL13A (ribosomal protein L13a)
- MT-ND3 (mitochondrially encoded NADH dehydrogenase 3)
- RPSA (ribosomal protein SA)
- CD52 (CD52 molecule)
- RPL29 (ribosomal protein L29)
- TMSB10 (thymosin beta 10)
- RPL14 (ribosomal protein L14)
- RPS15A (ribosomal protein S15a)
- IL32 (interleukin 32)
- MYL12A (myosin light chain 12A)
- RPLP2 (ribosomal protein lateral stalk subunit P2)
- RPS27A (ribosomal protein S27a)
- RPL8 (ribosomal protein L8)
- RPS14 (ribosomal protein S14)
- RPS9 (ribosomal protein S9)
- HLA-B (major histocompatibility complex, class I, B)
- HLA-C (major histocompatibility complex, class I, C)
- RPS27 (ribosomal protein S27)
- IL7R (interleukin 7 receptor)
- RPS15 (ribosomal protein S15)
- RPS7 (ribosomal protein S7)
- RPL32 (ribosomal protein L32)
- RPL9 (ribosomal protein L9)
- RPL23A (ribosomal protein L23a)
- RPLP1 (ribosomal protein lateral stalk subunit P1)
- BTG1 (BTG anti-proliferation factor 1)
- RPL6 (ribosomal protein L6)
- RPL37 (ribosomal protein L37)
- S100A4 (S100 calcium binding protein A4)
- MT-ND1 (mitochondrially encoded NADH dehydrogenase 1)
- MT-CO1 (mitochondrially encoded cytochrome c oxidase I)
- RPS19 (ribosomal protein S19)
- RPL15 (ribosomal protein L15)
- RPS13 (ribosomal protein S13)
- RPS16 (ribosomal protein S16)
- RPL37A (ribosomal protein L37a)
- RPL30 (ribosomal protein L30)
- RPL18 (ribosomal protein L18)
- TXNIP (thioredoxin interacting protein)
- FAU (FAU ubiquitin like and ribosomal protein S30 fusion)
- GZMA (granzyme A)
- RPS10 (ribosomal protein S10)
- MT-CO3 (mitochondrially encoded cytochrome c oxidase III)
- RPS4X (ribosomal protein S4 X-linked)
- RACK1 (receptor for activated C kinase 1)
- ACTG1 (actin gamma 1)
- NACA (nascent polypeptide associated complex subunit alpha)
- RPL18A (ribosomal protein L18a)
- MT-ATP6 (mitochondrially encoded ATP synthase 6)
- HLA-E (major histocompatibility complex, class I, E)
- MT-CYB (mitochondrially encoded cytochrome b)
- CCL5 (C-C motif chemokine ligand 5)
- RPL39 (ribosomal protein L39)
- HLA-A (major histocompatibility complex, class I, A)
- RPL19 (ribosomal protein L19)
- TMSB4X (thymosin beta 4 X-linked)
- RPS26 (ribosomal protein S26)
- RPL21 (ribosomal protein L21)
- MT-ND2 (mitochondrially encoded NADH dehydrogenase 2)
- RPL11 (ribosomal protein L11)
- FTL (ferritin light chain)
- RPL34 (ribosomal protein L34)
- NKG7 (natural killer cell granule protein 7)
- RPS25 (ribosomal protein S25)
- RPL5 (ribosomal protein L5)
- RPS11 (ribosomal protein S11)
- EEF1A1 (eukaryotic translation elongation factor 1 alpha 1)
- RPL28 (ribosomal protein L28)
- RPS29 (ribosomal protein S29)
- MT-ND4 (mitochondrially encoded NADH dehydrogenase 4)
- RPS8 (ribosomal protein S8)
- MT-CO2 (mitochondrially encoded cytochrome c oxidase II)
- RPL3 (ribosomal protein L3)

Gene set: Blood-cd8-positive, Alpha-Beta T Cell
